Enlarged Urinary Bladder MP:0011874
Mus musculus, Enrichr library MGI Mammalian Phenotype Level 4 2024

Set type: genes associated with a phenotype
Resource: http://www.informatics.jax.org/

Genes (82):
Snd1, Gramd2a, Dym, Pcdhb6, Mgrn1, Ctps1, Atp8b1, Dip2c, Tceal3, Phip, Golt1b, Clcnka, Hdgfl3, Crx, Alad, Tmem74, Nexmif, Cdk12, Ubtf, Ppfibp2, Gls2, Tenm4, Foxr1, Prdm4, Dnai2,
Slc3a1, Rabgap1, Alg6, Nelfa, Brd9, Bdp1, Top2a, Slc36a1, Btf3, Trim13, Syce2, Fuca1, Rttn, Katnal1, Ptch2, Atl3, Ddb1, Polr3d, Arih1, Lmod3, Slc30a2, C2cd3, ZNF236, Dbndd2, Ptp4a1,
Edc3, Rnd2, Larp1, Tanc1, Polr3a, Rab39b, Col6a3, Gbx1, Myh8, Ulk3, Vps33a, Dync2i1, Jade2, Aass, Polr1b, Myo6, Hgsnat, Dach2, Rnf128, Calcoco1, Zfyve26, Fbxo25, Ypel2, Rad54l2, H2BC10,
Hsd17b4, Mical2, Cckar, Plekha5, Gars1, Adamtsl3, Ggh
